Organism: Mus musculus
Source: Enrichr library Allen Brain Atlas
Set type: genes expressed above or below the brain average in a brain structure
Resource: http://www.brain-map.org/

Up-regulated or higher (301):
Abcb10, Acaa2, Acadsb, Ace, Adap2, Adgra3, Adgrf3, Agtr2, Alpl, Als2, Ankfn1, Ankrd22, Ankrd60, Anxa9, Appl2, Aqp1, Arfip1, Arg2, Arhgap5, Arhgef19, Asb17, Aste1, Atad2b, Atf1, B9d1,
Bnc2, Bphl, Bpifb2, Brs3, Btg1, C14ORF39, C16ORF95, C19ORF57, C1ORF158, C2ORF82, C3ORF20, C5ORF47, C7ORF55, C8ORF82, Ca7, Cabyr, Card9, Casq2, Cbln1, Cbln3, Cc2d1b, Ccdc38, Ccr7, Cdh15, Cdh3,
Cep295nl, Cep68, Cfap263, Cfd, Chd7, Chn2, Chtf18, CLCA4, Cldn14, Clec14a, Clic3, Cnot2, Cog7, Col18a1, Col8a2, Commd2, Corin, Cpxcr1, Ctsc, Dcst1, Dhrs13, Dipk1c, Dll4, Dnaaf19, Dnajc3,
Dpf3, Dtna, Dydc1, Efs, Elovl7, En2, Eogt, Epha2, Erbb3, Erbin, Esrrb, Esrrg, Exph5, F13a1, F5, F9, Fam107b, Fam111a, Fam161a, Fam185a, Fam91a1, Fbxl13, Fbxo24, Fbxo40, Fcgbp,
Fhad1, Foxf1, Fzd4, Garin1b, Gdf10, Gfer, Ggh, Gjd4, Gli2, Gltpd2, Gng13, Golim4, Gpat3, Gpr65, Gprc5c, Grin2c, Gtpbp8, Guca2b, Has1, Has3, Hbegf, Hccs, Helq, Hey2, Hhatl,
Higd1b, Hoxc9, Dap, Il16, Il7r, Ildr1, Ing3, Ino80c, Iqcf5, Irf6, Itgax, Itgb1bp2, Itgb2, Kazald1, Kdelr2, KIAA2026, Kirrel1, Nrl, Lcp2, Lhx1, Lmx1a, LOC100132146, LOC100507656, Lpxn, Lrrc1,
Lrrc18, Lrrc26, Lvrn, Ly6d, Lypd4, Mapk1ip1l, Mfrp, Miga1, Mmp24, Mocos, Mpp7, Mrgprd, Mrm1, Mtnr1b, Myom2, Ndufa1, Neurod1, Nexn, Ninj1, Nog, Nr0b2, Nsl1, Nup37, Ofd1, Ogdhl,
Ogg1, Olfm4, Or1m1, OR7A17, Pabir2, Pals1, Pard6a, Patl1, Pax7, Pbx1, Pbxip1, Pcdhgb2, Pcgf5, Pck1, Pcolce, Pcolce2, Pcp2, Pcsk6, Pde12, Pde6h, Pdzd7, Pgm3, Phex, Pilrb1, Pjvk,
Plaat1, Plxdc1, Polg2, Pou4f2, Ppig, Prap1, Prox2, Prr15, Psd2, PTPN20B, Ptpra, Ptprc, Pus7l, Pygl, Qrsl1, Rac2, Rbak, Renbp, Rftn2, Rgs13, Rhbg, Riiad1, Rilp, Rlim, Rpusd4,
Rrm2, S100a1, S100a4, S100a9, S1pr3, Saxo6, Scarf1, Sec31b, Sema3b, Serpina9, Serpini2, Sgms2, Shmt2, Sil1, Slc10a1, Slc16a8, Slc22a4, Slc24a5, Slc25a13, Slc30a5, Slc31a1, Slc4a5, Rft1, Slc9a3, Slf1,
Smc1a, Sorbs3, Sostdc1, Spag6, Spata22, Spata4, Spatc1, Sprr3, Spry4, Stard9, Steap4, Stk17b, Stk24, Stk36, Tacr2, Taf5, Taf7l, Tatdn3, Tcf15, Timm8a1, Timp4, Tmem72, Tmem80, Tnfsf13b, Trim14,
Trpv4, Tsen15, Tspan12, Tssk2, Ttf2, Ttll5, Ttr, Uaca, Ubtd1, Ugt2a2, Unc13d, Vegfd, Vgll1, Wdr36, Wdr59, Wnt3, Yif1a, Zbbx, Zcwpw2, Zfp36l2, Zic2, ZNF175, ZNF454, ZNF558, Zscan10,
Zup1

Down-regulated or lower (300):
Col25a1, Sgsm2, Sfxn2, Eef1b2, Gpr85, Prkar1b, Bdnf, Ilkap, Rpl6, St6galnac5, Rps21, S100pbp, Hbs1l, Znrf1, Sspn, Lancl1, Smc5, Dlx6, Tlr9, L1cam, Matk, Kifc2, Csnk1e, Necab2, B4galt3,
Fxyd7, Cdc14a, Erp44, Nop56, Atp8a1, Dapk1, Psd, N4bp2l2, Lrrc7, Cdkn2c, Med7, Hap1, Aldob, Ppp1r14c, Tspan10, Lgals12, Sltm, Gnb2, Smurf1, Coro1c, Syn2, Col6a2, Vkorc1, Avpr1a, Ankrd10,
Fzr1, Psme1, Fbxo25, Zdbf2, Spcs2, Marcksl1, Kcnb1, Rac1, Dync1li1, Ppp1r1a, Ttc14, Gabrb3, Sbf2, Atg13, Cacna2d1, Pde4b, Cacna1e, Mboat7, Cpne6, Cbln2, Anapc5, Hpcal4, Uqcrc1, Rpl8, Zcchc18,
Tubg2, Synpr, Vps54, Gabrb1, Entpd1, Ly6h, Tmem79, Fmo1, Cd163, Slc33a2, Nfx1, Doc2a, Olfm2, Wsb1, Nme3, Slc8a1, Gabra4, Prkca, Oprm1, Rps7, Rasgrp2, Lipc, Crtac1, Senp7, Hnrnpd,
Sema5a, Pex12, Dkk3, Gramd1a, Pde1a, Tsc22d1, Eif3h, Wdr47, P2ry12, Fkbp6, Cpne7, Wnt8a, Trp53bp1, Farp2, Epn2, Ssbp4, Bex1, Cer1, Adcyap1, Enox1, Rfc4, Npy, Itm2c, Prrc2b, Copz2,
Grm7, LOC728392, Mtif2, Flot2, Uggt2, Syngr3, Mmp16, Trim63, H2az1, Lratd1, Vps11, Anks4b, Fancl, Ca8, Dusp26, St8sia3, Fbxo45, Pdlim7, Npy1r, Rab27b, Rps25, Cntnap3, Slc35a1, Naca, Htr1a,
Cwc15, Astn1, Pak3, Rpl27a, Nucb2, Gps1, Ssh3, Sf3a1, Ndn, Rab3b, Tmbim6, Pcdhga12, Aarsd1, Rab17, Rnf180, Lrrc45, Snx3, Stk32c, Tgfb1i1, Dsc2, Ap2a2, Plpp2, Clec10a, S100a10, Nck2,
Zmym3, Ddx39b, Prickle2, Add1, Tro, Dhx30, Hpca, Cdc42ep2, Pfdn5, Srsf3, Gap43, Pam, Cdh13, Stmn1, Ifnar1, Rpl5, Acp2, Ogfod1, Stx1a, Ptpn5, Lrrc42, Prr12, Chrna2, Arpc1a, Gng2,
Prelid1, Rpl11, Ppp1r9a, Map2k4, Pcyox1, Kcnt2, Brd8, Kdm4b, Pld3, Anapc16, Wdr6, Lypd1, Cadm1, Shisa9, Cd1d1, Npdc1, Cntnap2, Pcdh1, B3galnt1, Aurka, Vip, Lypd6, Samsn1, Casd1, Pth2r,
Il1rapl1, Frat1, Rxfp3, Sfxn1, Scn3b, Ptprn, Pcdha7, Fndc3a, Yipf5, Chmp2a, Vgf, Crhbp, Mtmr6, Gprasp1, Mapk1, Donson, Ap2s1, Pgrmc1, KIAA1024L, Arf3, Dpf1, Timp2, Kcna5, Nedd8, Arnt2,
Dmwd, Usp11, Pja1, Celsr3, Rps23, Dbr1, Eif4enif1, Susd2, Snca, Lrfn5, Cd5, Kcnj2, Ica1l, Prkacb, Ripply3, Atp11b, Arhgap4, Prnp, Cdo1, Itga11, Tmem179, Camk2a, Cartpt, Pcdh19, Baiap3,
Arl6, Herc1, Fbxo10, C5ORF30, Lix1, Bhlhb9, Polr1g, Noc2l, Erc2, Fbxw11, Dctn2, Cmas, Dynll1, Glg1, Galnt14, Arhgdia, Atp6ap1, Marchf6, Epcam, Scoc, Arf6, Arpc3, Tmeff2, Prkar2b, Dcaf7

Gene set: Cerebellar nuclei
